# establishment of protein localization to membrane

Organism: Homo sapiens
Source: Harmonizome dataset GO Biological Process Annotations 2025
Set type: biological process
Association: gene-biological process associations from curated gene annotations
Measurement: association by literature curation

The directed movement of a protein to a specific location in a membrane. (Gene Ontology, GO_0090150)

Genes (74):
- AFDN (afadin, adherens junction formation factor)
- AQP11 (aquaporin 11)
- ARL6 (ARF like GTPase 6)
- ATG3 (autophagy related 3)
- BID (BH3 interacting domain death agonist)
- BRAF (B-Raf proto-oncogene, serine/threonine kinase)
- EGFR (epidermal growth factor receptor)
- FRMPD1 (FERM and PDZ domain containing 1)
- GOLGA7 (golgin A7)
- GOLGA7B (golgin A7 family member B)
- GORASP1 (golgi reassembly stacking protein 1)
- GORASP2 (golgi reassembly stacking protein 2)
- GRIN3B (glutamate ionotropic receptor NMDA type subunit 3B)
- ICMT (isoprenylcysteine carboxyl methyltransferase)
- MICALL1 (MICAL like 1)
- MPZ (myelin protein zero)
- MYO1E (myosin IE)
- NACA (nascent polypeptide associated complex subunit alpha)
- NACA2 (nascent polypeptide associated complex subunit alpha 2)
- NACAD (NAC alpha domain containing)
- NCF1 (neutrophil cytosolic factor 1)
- NECTIN3 (nectin cell adhesion molecule 3)
- NPC1 (NPC intracellular cholesterol transporter 1)
- PARD3 (par-3 family cell polarity regulator)
- PEX16 (peroxisomal biogenesis factor 16)
- PEX19 (peroxisomal biogenesis factor 19)
- PEX3 (peroxisomal biogenesis factor 3)
- PEX5 (peroxisomal biogenesis factor 5)
- PIKFYVE (phosphoinositide kinase, FYVE-type zinc finger containing)
- PRKCI (protein kinase C iota)
- RAB10 (RAB10, member RAS oncogene family)
- RAB11A (RAB11A, member RAS oncogene family)
- RAB3GAP1 (RAB3 GTPase activating protein catalytic subunit 1)
- RAB3GAP2 (RAB3 GTPase activating non-catalytic protein subunit 2)
- RAB3IP (RAB3A interacting protein)
- RAB43 (RAB43, member RAS oncogene family)
- RAB8B (RAB8B, member RAS oncogene family)
- RABGEF1 (RAB guanine nucleotide exchange factor 1)
- RDX (radixin)
- REEP1 (receptor accessory protein 1)
- RFTN1 (raftlin, lipid raft linker 1)
- RTP1 (receptor transporter protein 1)
- RTP2 (receptor transporter protein 2)
- RTP3 (receptor transporter protein 3)
- RTP4 (receptor transporter protein 4)
- RTP5 (receptor transporter protein 5 (putative))
- SDCBP (syndecan binding protein)
- SEC63 (SEC63 protein translocation regulator)
- SYNE3 (spectrin repeat containing nuclear envelope family member 3)
- TAOK2 (TAO kinase 2)
- VPS37A (VPS37A subunit of ESCRT-I)
- VPS37B (VPS37B subunit of ESCRT-I)
- VPS37C (VPS37C subunit of ESCRT-I)
- VPS37D (VPS37D subunit of ESCRT-I)
- YIF1B (Yip1 interacting factor homolog B, membrane trafficking protein)
- ZDHHC1 (zDHHC palmitoyltransferase 1)
- ZDHHC11 (zDHHC palmitoyltransferase 11)
- ZDHHC11B (zDHHC palmitoyltransferase 11B (putative))
- ZDHHC12 (zDHHC palmitoyltransferase 12)
- ZDHHC14 (zDHHC palmitoyltransferase 14)
- ZDHHC15 (zDHHC palmitoyltransferase 15)
- ZDHHC18 (zDHHC palmitoyltransferase 18)
- ZDHHC19 (zDHHC palmitoyltransferase 19)
- ZDHHC2 (zDHHC palmitoyltransferase 2)
- ZDHHC20 (zDHHC palmitoyltransferase 20)
- ZDHHC21 (zDHHC palmitoyltransferase 21)
- ZDHHC22 (zDHHC palmitoyltransferase 22)
- ZDHHC23 (zDHHC palmitoyltransferase 23)
- ZDHHC24 (zDHHC palmitoyltransferase 24)
- ZDHHC3 (zDHHC palmitoyltransferase 3)
- ZDHHC4 (zDHHC palmitoyltransferase 4)
- ZDHHC6 (zDHHC palmitoyltransferase 6)
- ZDHHC7 (zDHHC palmitoyltransferase 7)
- ZDHHC9 (zDHHC palmitoyltransferase 9)

Link: http://amigo.geneontology.org/amigo/term/GO:0090150
